Organism: Mus musculus
Source: miEAA, GO Annotations indirect mature

microRNAs (9):
- mmu-miR-150-5p
- mmu-miR-5127
- mmu-miR-1981-5p
- mmu-miR-362-5p
- mmu-miR-5125
- mmu-miR-223-3p
- mmu-miR-340-5p
- mmu-miR-3110-5p
- mmu-miR-1971

microRNA set: establishment of synaptic specificity at neuromuscular junction (GO:0007529)
